Organism: Rattus norvegicus
Source: Alliance of Genome Resources disease annotations
Evidence codes: IEA electronic annotation

Associated genes (1):
- Hif1a (hypoxia inducible factor 1 subunit alpha): marker via orthology, IEA based on HIF1A (Hsa)

Disease: olfactory neuroblastoma
A malignant olfactory neuroblastoma arising from the olfactory epithelium of the superior nasal cavity and cribriform plate. It is uncommon (3% of nasal tumors) and rarely is associated with the production of excess hormones (e.g., SIADH, Cushing Syndrome). It has a high propensity for multiple local recurrences and bony metastases. (From Holland et al., Cancer Medicine, 3rd ed, p1245; J Laryngol Otol 1998 Jul;112(7):628-33)
Identifier: DOID:369
Synonyms: Aesthesioneuroblastoma; aesthesioneuroblastomas; asthesioneuroblastoma; Esthesioneuroblastoma; Esthesioneuroblastomas; esthesioneuroepithelioma
Parent terms: is a olfactory nerve disease; is a malignant olfactory nerve neoplasm; is a neuroblastoma
